Gene set: ESCULETIN
Species: Homo sapiens
Database: Harmonizome dataset DGIdb Drug Targets 2026
Description: Umbelliferone in which the hydrogen at position 6 is substituted by a hydroxy group. It is used in filters for absorption of ultraviolet light. (Chemical Entities of Biological Interest Ontology, CHEBI_490095)
Link: https://dgidb.org/results?searchType=drug&searchTerms=ESCULETIN
Set type: drug
Association: protein-drug associations by data aggregation and curation
Measurement: association by data aggregation

Genes (7):
ERAP2 ERAP1 CYP2A6 GAA HIF1A POLK HSD17B10
